RIMS2
Homo sapiens, miEAA, NPInter mature

microRNAs (11):
- hsa-miR-1260a
- hsa-miR-1260b
- hsa-miR-1976
- hsa-miR-219a-1-3p
- hsa-miR-3159
- hsa-miR-378a-3p
- hsa-miR-384
- hsa-miR-483-3p
- hsa-miR-516a-3p
- hsa-miR-516b-3p
- hsa-miR-9-3p
